Cell type: Plasmacytoid dendritic cell(pDC), Liver
Species: Homo sapiens
Database: CellMarker 2.0
Cell Ontology: CL:0000784
Papers: Single-cell RNA sequencing reveals the heterogeneity of liver-resident immune cells in human. Cell discovery 2020 (PMID 32351704)
Tissue: Liver
Condition: normal

Marker genes (9):
- BCL11A (BCL11 transcription factor A): experiment (PMID 32351704)
- C12orf75 (chromosome 12 open reading frame 75): experiment (PMID 32351704)
- CCDC50 (coiled-coil domain containing 50): experiment (PMID 32351704)
- IRF7 (interferon regulatory factor 7): experiment (PMID 32351704)
- IRF8 (interferon regulatory factor 8): experiment (PMID 32351704)
- ITM2C (integral membrane protein 2C): experiment (PMID 32351704)
- LILRA4 (leukocyte immunoglobulin like receptor A4): experiment (PMID 32351704)
- SPIB (Spi-B transcription factor): experiment (PMID 32351704)
- TCF4 (transcription factor 4): experiment (PMID 32351704)
